# CAGGGCU

Organism: Mus musculus
Source: miEAA, miRBase Seed family mature

microRNAs (1):
mmu-miR-5627-3p
